Organism: Xenopus laevis
Source: Gene Ontology annotations
Aspect: cellular component
Evidence codes: IEA electronic annotation

Genes annotated directly: part of, IEA (11):
pdrg1.S, pfdn1.L, pfdn1.S, pfdn4.L, pfdn4.S, pfdn5.L, pfdn5.S, pfdn6.L, pfdn6.S, vbp1.L, vbp1.S

GO term: prefoldin complex
A multisubunit chaperone that is capable of delivering unfolded proteins to cytosolic chaperonin, which it acts as a cofactor for. In humans, the complex is a heterohexamer of two PFD-alpha and four PFD-beta type subunits. In Saccharomyces cerevisiae, it also acts in the nucleus to regulate the rate of elongation by RNA polymerase II via a direct effect on histone dynamics.
Identifier: GO:0016272
Parent terms: is a protein-containing complex
